# cell wall biogenesis

Organism: Candidozyma auris
Source: Gene Ontology annotations
Aspect: biological process
Evidence codes: IEA electronic annotation

A cellular process that results in the biosynthesis of constituent macromolecules, assembly, and arrangement of constituent parts of a cell wall. Includes biosynthesis of constituent macromolecules, such as proteins and polysaccharides, and those macromolecular modifications that are involved in synthesis or assembly of the cellular component. A cell wall is the rigid or semi-rigid envelope lying outside the cell membrane of plant, fungal and most prokaryotic cells, maintaining their shape and protecting them from osmotic lysis.

Genes annotated directly: acts upstream of or within, IEA (6):
- B9J08_000049
- B9J08_001604
- B9J08_000050
- CJI97_000055
- B9J08_000374
- CJI97_000056

Further genes annotated to more specific terms (13):
B9J08_000288 B9J08_000384 B9J08_000510 B9J08_000614 B9J08_000681 B9J08_001216 B9J08_002123 FKS1 GCN5 KRE6 KRE6b PGA4 XOG1

Identifier: GO:0042546
Parent terms: is a cellular component biogenesis; is a cell wall organization or biogenesis
Child terms with annotated genes: fungal-type cell wall biogenesis (10); cell wall macromolecule biosynthetic process (6); spore wall biogenesis (2); cell wall assembly (1)
